hsa-miR-485-5p
Homo sapiens, DIANA-TarBase v9

Targets supported by HITS-CLIP (1190):
ABAT, ABCA2, ABCF2, ABCF2-H2BK1, ABHD2, ABHD8, ABI3BP, ABLIM1, ABR, ACIN1, ACLY, ACSL4, ACSS2, ACTR2, ACVR1, ADAM22, ADGRB3, ADGRL4, ADIPOR2, ADNP2, AFAP1L2, AFDN, AFTPH, AGO2, AGO4,
AGRN, AGTPBP1, AHRR, AKAP11, AKAP5, AKAP6, AKAP9, AKIRIN1, AKT2, ALAD, ALG13, AMD1, AMOTL2, AMPD2, ANAPC10, ANAPC7, ANGEL1, ANKHD1, ANKHD1-EIF4EBP3, ANKRD11, ANKRD17, ANKRD28, ANKRD50, ANO3, ANO8,
AP1AR, AP2A2, AP2M1, AP3D1, APAF1, APBA2, APBB1, APC2, APH1A, APLP2, APMAP, APP, ARF1, ARFGEF1, ARFGEF3, ARHGAP31, ARHGAP32, ARHGEF10L, ARHGEF12, ARHGEF28, ARID1A, ARID5B, ARIH1, ARK2N, ARNT2,
ARRDC3, ARSK, ASAP2, ASB8, ASH1L, ATAD1, ATP11A, ATP11B, ATP1A1, ATP1A2, ATP2A2, ATP2B1, ATP2B4, ATP6AP1, ATP6V1A, ATP6V1G2, ATP6V1G2-DDX39B, ATP7A, ATP8A2, ATRX, ATXN2L, ATXN7, AUTS2, B3GNT2, B4GAT1,
BACE1, BAG5, BAZ2B, BBX, BCAS1, BCAS3, BCL6, BCORL1, BDH1, BIRC6, BLTP1, BLTP2, BMAL1, BMPR1A, BMPR2, BNC2, BPTF, BRD10, BRWD3, C14orf132, C1orf56, C2CD2L, C6orf52, C8orf34, CAB39,
CACNA1B, CACNA1C, CACNA1G, CACNA2D1, CACNG2, CADPS, CALD1, CALM1, CALM3, CALU, CAMKV, CAMSAP1, CAMSAP2, CAMSAP3, CAMTA1, CAND1, CAP1, CAPRIN1, CASD1, CASK, CASTOR2, CCDC34, CCDC47, CCNG1, CCNT2,
CCPG1, CCT4, CCT7, CD44, CDC25B, CDH4, CDHR1, CDK18, CDK19, CDK2AP1, CDKAL1, CDKN1A, CELF3, CELF4, CELSR2, CENPI, CEP350, CEPT1, CFAP97, CGNL1, CHD2, CHD6, CHD7, CHD8, CHD9,
CHERP, CHMP1B, CHMP4B, CHRM3, CHSY3, CHTF8, CHUK, CIART, CIT, CLASP2, CLIP3, CLSTN1, CLSTN2, CLSTN3, CLTC, CLVS1, CLVS2, CNN3, CNNM2, CNOT1, CNOT10, CNOT2, CNOT6, CNOT8, CNOT9,
CNR1, COG4, COL12A1, COL4A2, COL6A1, COMMD7, COPB2, COPS3, CORO2B, COX7A2, COX7C, CPEB4, CPNE5, CPSF7, CREB1, CREB3L2, CREBL2, CREBRF, CREG2, CRIM1, CRIPT, CRNKL1, CRYM, CRYZL1, CSNK1A1,
CSNK1D, CSNK1E, CSNK1G3, CSPG4, CSRNP3, CSTPP1, CTCF, CTNNA2, CTNNAL1, CTNNB1, CTSD, CTSZ, CUEDC2, CWF19L1, CXXC5, CYFIP1, CYFIP2, CYLD, CYTH2, DAD1, DAGLB, DBN1, DCC, DCDC2, DCP1A,
DCTN1, DCTN2, DENND5A, DERPC, DGAT2, DGKB, DHX33, DHX57, DIP2B, DIPK1A, DLGAP2, DLST, DLX1, DMD, DMTF1, DNAJA3, DNAJC11, DNAJC6, DOCK1, DOCK10, DOCK5, DOK6, DOP1B, DPAGT1, DPH3,
DPYSL2, DPYSL3, DQX1, DST, DSTN, DTNA, DTX3L, DUS4L-BCAP29, DYNC1H1, DYNC2H1, EBF1, ECPAS, EEF1AKMT2, EEF2, EFEMP1, EFHC2, EFTUD2, EGFR, EHMT2, EIF2A, EIF2AK3, EIF2S3, EIF3A, EIF3M, EIF4E,
EIF4ENIF1, EIF4G1, EIF4G3, ELAPOR1, ELAPOR2, ELAVL3, ELFN2, ELMO1, ELP1, EMC10, EMC2, EMILIN2, EMP2, ENC1, ENDOD1, ENO2, ENSG00000228144, ENSG00000250644, ENSG00000256500, ENSG00000258539, ENSG00000258790, ENSG00000273398, ENSG00000282034, ENSG00000285245, ENSG00000285382,
ENSG00000285635, ENSG00000285713, ENSG00000285791, ENSG00000285816, ENSG00000286268, ENSG00000288640, ENSG00000288674, ENSG00000288725, ENSG00000290230, ENSG00000291313, ENTPD1, ENTPD7, ENY2, EP300, EP400, EPB41L3, EPC2, EPDR1, EPHA5, EPHA7, EPHB2, EPN2, EPRS1, EPS15, ERBIN,
ERC1, ERP27, ERVK3-1, ETNK1, EXOC2, EXOSC10, FAM114A1, FAM135A, FAM171A1, FAM193A, FAM219A, FAM234B, FANCI, FAR1, FARP1, FASN, FAT1, FAT3, FBLN7, FBN1, FBN2, FBXL16, FBXL5, FBXO10, FBXO41,
FBXW11, FBXW5, FBXW7, FEZ1, FGF1, FGF2, FHIP1A, FLNA, FLVCR1, FMNL1, FMNL2, FN1, FNBP1, FNBP1L, FNDC3A, FOXG1, FOXJ3, FOXK2, FOXN3, FREM2, FRMD6, FRYL, FSD1L, FYN, FYRD1,
FZD3, GAB1, GABRA2, GALK2, GAP43, GAPDH, GATB, GATC, GBF1, GCLM, GDI1, GDPD5, GID4, GJA1, GLG1, GLYCTK, GNAQ, GNB1L, GNG3, GNPTAB, GOLGA4, GOLPH3, GORASP2, GOT2, GPAA1,
GPAT4, GPATCH8, GPBP1, GPBP1L1, GPI, GPN2, GPR107, GPR37L1, GPR83, GPX4, GRB10, GRIA2, GRID2, GRIN2B, GRIN2C, GRK3, GRM5, GSK3B, GSN, GSPT1, GTF2A1, GTF2I, GTF3C1, GTF3C3, GUCY1A2,
H1-2, H1-4, H2AC20, HADH, HCN1, HEATR1, HEATR6, HECA, HECTD1, HECTD4, HECW1, HELZ, HERC2, HERC3, HEXA, HEXB, HEXIM1, HIF1A, HIPK1, HIPK2, HIVEP2, HLTF, HMGA1, HMGXB3, HNRNPA1,
HNRNPK, HNRNPUL1, HSP90AA1, HSP90AB1, HSP90B1, HSPD1, HTT, HYOU1, IARS1, ICA1L, IFRD1, IGF1R, IGFBP3, IGLON5, ILDR2, ILF2, ILF3, ILKAP, IMPA1, INA, INIP, INO80, INTS3, INVS, IPO7,
IQCB1, ITPRID2, ITSN2, JAG1, JAKMIP2, JPT1, JUNB, KALRN, KANK4, KANSL1, KAT6A, KCNMB4, KCTD10, KDM2A, KDM5A, KDM6B, KHDC4, KIAA0513, KIAA0586, KIAA1217, KIDINS220, KIF13A, KIF13B, KIF1B, KIF21A,
KIF2A, KIF3B, KIF3C, KIF5A, KIF5B, KIF5C, KLF11, KLF3, KLF9, KLHL24, KMT2A, KMT5B, L1CAM, LAMB2, LAMP2, LAMP5, LAPTM4B, LARP1, LARP1B, LGALS8, LGI1, LHFPL4, LHX2, LHX6, LMTK2,
LPCAT4, LRCH2, LRCH3, LRP1, LRP5, LRP6, LRPPRC, LRRC17, LRRC4B, LRRC8A, LRRC8B, LRRN3, LTBP1, LTN1, LTO1, MACF1, MADD, MAEA, MAGED2, MAML1, MAN1B1, MAN2A1, MAP1B, MAP2, MAP6,
MAP7D1, MAPK13, MAPKAPK5, MARCKSL1, MARS1, MAT2A, MBOAT2, MBP, MBTPS1, MDC1, MDN1, MED13L, MED19, MEIS2, MEN1, METTL25, MGAT4A, MIER3, MKKS, MLLT10, MME, MON2, MORF4L1, MPDZ, MPRIP,
MRPS2, MRPS27, MRTFA, MT-ND2, MT-ND5, MTA2, MTHFD1, MTMR12, MTMR2, MTPN, MXD1, MYH14, MYH9, MYO10, MYO18A, MYOZ3, MYT1L, NAA15, NACC2, NAP1L1, NAP1L4, NAV1, NBEA, NBN, NCALD,
NCAM2, NCK2, NCKIPSD, NCOA3, NCOR1, NDFIP2, NDP, NDRG1, NDRG3, NDUFAF2, NECAB1, NECAP2, NEK6, NEK9, NEMF, NEO1, NET1, NEXMIF, NF1, NFAT5, NFE2L1, NFRKB, NHS, NIPSNAP1, NISCH,
NLGN1, NOL4L, NPEPPS, NPTX1, NR2C2, NR4A2, NRBP2, NRDC, NRIP1, NRXN2, NRXN3, NSD2, NSD3, NSL1, NT5DC1, NUCKS1, NUDT11, NUDT21, NUFIP2, NUMA1, NUP214, NXPH2, OAZ1, OBI1, OPA1,
OPRM1, OSBPL10, OSBPL6, OSBPL9, OSGIN2, OTUD7A, P2RY14, PAIP2, PAN3, PAPOLA, PAQR7, PAQR8, PARK7, PARN, PARVA, PATL1, PBRM1, PCBP2, PCDH1, PCDH19, PCDH8, PCDH9, PCDHB16, PCDHGA1, PCDHGA10,
PCDHGA11, PCDHGA12, PCDHGA2, PCDHGA3, PCDHGA4, PCDHGA5, PCDHGA6, PCDHGA7, PCDHGA8, PCDHGA9, PCDHGB1, PCDHGB2, PCDHGB3, PCDHGB4, PCDHGB5, PCDHGB6, PCDHGB7, PCDHGC3, PCDHGC4, PCDHGC5, PCLO, PCMT1, PCNX1, PCOLCE2, PDCD6-AHRR,
PDCD6IP, PDE3A, PDIA6, PDIK1L, PDK4, PDPK1, PDS5A, PEA15, PEAK1, PEF1, PEG10, PELI2, PELP1, PER1, PER3, PEX5, PEX5L, PFN2, PGAP4, PGP, PHC2, PHC3, PHF2, PHF3, PHLDA1,
PHLDB1, PHLDB2, PHLPP2, PHYHIPL, PI4KA, PIANP, PIBF1, PICALM, PIGG, PIGP, PIGU, PIK3CA, PIK3R1, PINK1, PITPNC1, PITPNM1, PKNOX2, PKP4, PLCL1, PLEC, PLEKHA1, PLEKHG5, PLEKHM3, PLPP4, PLPPR4,
PLXNA2, PLXNA3, PNMA1, POGZ, POLA2, POLG, POLGARF, POMK, POSTN, PPARD, PPARGC1B, PPM1A, PPM1L, PPP1R12B, PPP1R9B, PPP2R1A, PPP2R1B, PPP3R1, PPT1, PRAM1, PRELID3B, PREP, PREX2, PRKAR2A, PRKCA,
PRKDC, PRMT2, PRPF18, PRPF8, PRPS1, PRR7, PRRC2C, PRSS12, PRUNE2, PSAP, PSD, PSD3, PSKH1, PSMA6, PSMB4, PSMD2, PSMD4, PSME1, PTBP1, PTBP3, PTDSS1, PTK2, PTPN1, PTPN12, PTPN13,
PTPN14, PTPRG, PTPRK, PTPRZ1, PUM2, PVR, PYGM, PYGO2, QSER1, QSOX1, RAB11B, RAB29, RAB6B, RABGGTA, RAC1, RAI1, RALGAPA1, RALGAPA2, RALGDS, RANBP9, RANGAP1, RAPGEF1, RAPGEF4, RBBP4, RBM15,
RBM15B, RBM26, RBM39, RCAN2, RCN2, REEP5, RELA, REV3L, RFT1, RFX7, RGMA, RGMB, RGS7BP, RHOA, RHOB, RHOC, RHOT1, RIMS1, RIN2, RINT1, RNF113A, RNF115, RNF122, RNF157, RNF20,
ROBO1, RORB, RPL34, RPRD2, RPS14, RPS18, RPS19, RPS6KA3, RPS8, RTCB, RTF1, RUNDC3B, RYR2, S100A16, SAAL1, SALL1, SAMD8, SAMHD1, SBF2, SBNO1, SCAF8, SCAMP5, SCCPDH, SCD5, SCN2A,
SCO1, SDE2, SDK2, SEC16A, SEC23A, SEC23IP, SEC24C, SEC24D, SEPTIN2, SEPTIN4, SERF2, SERPINE1, SERPINF1, SERPING1, SERPINH1, SERTM1, SETBP1, SETD2, SETDB1, SETX, SEZ6, SEZ6L, SF3B1, SF3B3, SFSWAP,
SGCZ, SGK1, SH3GLB1, SH3PXD2A, SH3PXD2B, SHANK3, SHISA5, SIK3, SIN3A, SKIC2, SLAIN1, SLAIN2, SLC11A2, SLC16A3, SLC20A2, SLC22A17, SLC22A23, SLC23A2, SLC25A40, SLC25A42, SLC25A44, SLC26A11, SLC26A2, SLC27A4, SLC30A1,
SLC35A5, SLC38A12, SLC39A14, SLC39A9, SLC4A10, SLC52A3, SLC5A11, SLC5A3, SLC60A1, SLC61A1, SLC6A15, SLC7A1, SLC7A14, SLC7A5, SLITRK3, SMAD5, SMARCAL1, SMG1, SMIM48, SMIM8, SMOC1, SMOC2, SMU1, SNRNP200, SNTB1,
SNTB2, SNUPN, SNX3, SNX6, SON, SORBS1, SORBS2, SORCS1, SORL1, SOS2, SOX11, SP1, SP3, SP4, SPATA2, SPATA6, SPEN, SPG21, SPIDR, SPRING1, SPTAN1, SPTBN1, SRCAP, SREBF2, SRGAP3,
SRP68, SRSF11, SS18, SSBP3, SSH2, ST13, ST8SIA2, STAM, STAM2, STAT3, STC1, STIP1, STK36, STRIP2, STRN4, STT3B, STX5, SUCO, SUN2, SUOX, SUPT16H, SURF6, SVEP1, SYN1, SYN2,
SYNE1, SYNE2, SYNGAP1, SYNJ1, SYNJ2, SYNM, SYNPR, SYT11, TAOK1, TARDBP, TAX1BP1, TBC1D1, TBC1D32, TBC1D9, TECPR1, TENM2, TENM4, TEX2, TGFBR2, TGFBRAP1, THADA, THAP4, THBS1, THSD4, THSD7B,
TIMM23, TIPRL, TJP1, TM9SF2, TMBIM4, TMCC2, TMEM131, TMEM170B, TMEM179, TMEM183A, TMEM184B, TMEM63B, TMF1, TMOD2, TMTC1, TMX4, TNFAIP1, TNKS, TNKS2, TNPO1, TNR, TNRC6B, TOGARAM1, TOMM22, TOMM34,
TOMM40, TOX4, TP53BP1, TPTEP2-CSNK1E, TRAPPC8, TRIM2, TRIM3, TRIM37, TRIO, TRPC1, TSC1, TSC22D2, TSPYL5, TTBK2, TTC28, TTC7B, TTF1, TUBA1A, TUBA1B, TUBG2, TUBGCP6, TXNIP, TXNRD3, TYRO3, UBA6,
UBAP1, UBE2E1, UBE2Q1, UBE3A, UBE3B, UBN1, UBN2, UBP1, UBR1, UBR4, UBR5, UGCG, UGP2, UGT8, ULK2, UNC13B, UNC79, UPF1, UQCRC1, USP10, USP14, USP22, USP34, UTP20, UTP25,
VGF, VPS13A, VPS13B, VPS13C, VPS13D, VPS26A, VPS41, VPS4B, VSTM2A, VXN, WAPL, WASF1, WDR19, WDR26, WDR47, WDR48, WDR5, WDR7, WNK1, WNT2B, XPO1, XPO5, XPO7, XRCC1, XRCC5,
XRN1, YIF1B, YLPM1, YPEL5, ZBTB18, ZBTB20, ZBTB37, ZBTB39, ZC3H10, ZC3H12C, ZC3H6, ZCCHC2, ZDHHC13, ZDHHC14, ZDHHC5, ZEB2, ZER1, ZFAND3, ZFHX3, ZFHX4, ZFP41, ZFR, ZFX, ZKSCAN1, ZMYM2,
ZMYM3, ZNF142, ZNF207, ZNF256, ZNF292, ZNF570, ZNF592, ZNF598, ZNF664, ZNF687, ZSCAN21, ZSCAN26, ZSWIM6, ZYG11B, ZZEF1
